Organism: Mus musculus
Source: MSigDB 2026.2.Mm, GO biological process

Members (7):
- D130043K22Rik (RIKEN cDNA D130043K22 gene)
- Lamb2 (laminin, beta 2)
- Lrp1 (low density lipoprotein receptor-related protein 1)
- Ntrk3 (neurotrophic tyrosine kinase, receptor, type 3)
- Pum2 (pumilio RNA-binding family member 2)
- Rtn4 (reticulon 4)
- Tnr (tenascin R)

Gene list: GOBP_SPROUTING_OF_INJURED_AXON
sprouting of injured axon
Exact source: GO:0048682
